regulation of sensory perception of pain
Sus scrofa, Gene Ontology annotations

Any process that modulates the frequency, rate or extent of the sensory perception of pain, the series of events required for an organism to receive a painful stimulus, convert it to a molecular signal, and recognize and characterize the signal.

Identifier: GO:0051930
Parent terms: is a regulation of sensory perception
Regulates: regulates sensory perception of pain
Child terms with annotated genes: positive regulation of sensory perception of pain (1)
Aspect: biological process
Evidence codes: IBA biological aspect of ancestor; IEA electronic annotation; ISS sequence or structural similarity

Genes annotated directly (4):
- CCL3L1 (chemokine (C-C motif) ligand 3-like 1): involved in, ISS
- ACP3 (acid phosphatase 3): involved in, IBA; IEA
- TMEM100 (transmembrane protein 100): involved in, IBA; IEA
- PIRT (phosphoinositide interacting regulator of transient receptor potential channels): involved in, IBA

Genes annotated directly: involved in, IEA (5):
MGLL, ZFHX2, GPR171, ADORA1, GRM1

Further genes annotated to more specific terms (1):
- ATPSCKMT (ATP synthase c subunit lysine N-methyltransferase)
